Organism: Schizosaccharomyces pombe
Source: PomBase single-locus phenotype annotations

Genes whose perturbation gives this phenotype (1):
- lsc1 (Lsk1 associated cyclin): lsc1delta (deletion, cell growth assay) PMID:20605454

Further genes annotated to more specific terms (1):
rpb1

Phenotype: decreased protein localization to chromatin at RNA polymerase II-regulated genes during nitrogen starvation
A cell phenotype in which the localization of a protein to regions of chromatin containing genes that can be transcribed by RNA polymerase II is decreased when the cell is subject to nitrogen starvation.
Identifier: FYPO:0005051
Synonyms: decreased protein localisation to chromatin at RNA polymerase II-regulated genes during nitrogen starvation; decreased protein localization to chromatin at polymerase II regulated genes during nitrogen starvation; decreased protein localization to chromatin at RNA polymerase II-regulated genes during nitrogen depletion; decreased protein localization to chromatin at RNA polymerase II-regulated genes during nitrogen deprivation; reduced protein localization to chromatin at RNA polymerase II-regulated genes during nitrogen starvation
Parent terms: is a abnormal protein localization to chromatin
Child terms with annotated genes: decreased protein localization to chromatin at RNA polymerase II promoter during nitrogen starvation (1)
